# H3K4me3_CD4 Memory Primary Cells

Organism: Homo sapiens
Source: Harmonizome dataset Roadmap Epigenomics Histone Modification Site Profiles
Set type: histone modification site profile
Association: gene-histone modification site profile associations by modification of histone near gene in cell or tissue
Measurement: histone DNA-binding by ChIP-seq

Genes (2163):
AACS, AAGAB, AAK1, AAR2, AARS2, AARSD1, AASDH, AASS, AATF, ABAT, ABCA15P, ABCA3, ABCA5, ABCA7, ABCB7, ABCB8, ABCC4, ABCD3, ABCD4, ABCE1, ABCG1, ABCG2, ABCG4, ABHD1, ABHD11,
ABHD13, ABHD14A, ABHD14A-ACY1, ABHD14B, ABHD15, ABHD17B, ABHD17C, ABHD18, ABHD3, ABHD6, ABI2, ABI3, ABITRAM, ABL1, ABL2, ABLIM2, ABRAXAS1, ABT1, ABTB1, ABTB2, ACAA1, ACACA, ACAD10, ACAD11, ACAD8,
ACAD9, ACADS, ACADVL, ACAP1, ACAT2, ACBD4, ACBD5, ACBD6, ACCS, ACE, ACER2, ACER3, ACIN1, ACLY, ACO1, ACOT4, ACOT7, ACOT8, ACOT9, ACOX1, ACOX3, ACP2, ACP5, ACSL1, ACSL3,
ACSL6, ACTB, ACTL6A, ACTN2, ACTR10, ACTR8, ACVR1B, ACVR2B, ACY1, ACY3, ACYP1, ACYP2, ADAM17, ADAM22, ADAM8, ADAM9, ADAMTS3, ADAMTS6, ADAMTS7, ADAMTSL5, ADAR, ADAT2, ADAT3, ADCK1, ADCK2,
ADCK5, ADCY9, ADGRF3, ADGRG6, ADH5, ADIPOR1, ADIPOR2, ADISSP, ADK, ADM, ADNP, ADORA2A, ADPRH, ADPRS, ADRA2A, ADRB1, ADSL, ADSS1, AFAP1L1, AFG3L2, AFMID, AGAP11, AGBL3, AGGF1, AGK,
AGO1, AGO3, AGPAT4, AGPAT5, AGRN, AGTPBP1, AHI1, AHSA1, AIDA, AIFM1, AIG1, AIM2, AIMP2, AK5, AK7, AK8, AK9, AKAP13, AKAP7, AKAP9, AKIP1, AKIRIN1, AKR1B1, AKT2, ALDH18A1,
ALDH1A2, ALDH1B1, ALDH2, ALDH4A1, ALDH5A1, ALDH6A1, ALDOA, ALDOC, ALG1, ALG10B, ALG14, ALG2, ALG3, ALG6, ALG8, ALKBH3, ALKBH4, ALKBH6, ALKBH8, ALMS1, ALOX15P1, ALS2CL, AMACR, AMDHD1, AMER1,
AMFR, AMIGO1, AMIGO3, AMOT, ANAPC1, ANAPC10, ANAPC13, ANAPC15, ANAPC2, ANAPC7, ANGEL1, ANGEL2, ANGPT1, ANGPTL4, ANKFY1, ANKHD1, ANKHD1-EIF4EBP3, ANKIB1, ANKLE1, ANKLE2, ANKRD13B, ANKRD17, ANKRD18B, ANKRD18DP, ANKRD20A5P,
ANKRD26, ANKRD28, ANKRD31, ANKRD33B, ANKRD35, ANKRD36, ANKRD36B, ANKRD37, ANKRD40, ANKRD42, ANKRD49, ANKRD50, ANKRD54, ANKRD6, ANKRD63, ANKS1A, ANKS3, ANKS6, ANKZF1, ANO10, ANTKMT, ANTXR1, ANTXR2, ANXA2, ANXA2R,
ANXA4, ANXA5, AOAH, AOPEP, AOX1, AP1AR, AP1B1, AP1M1, AP1S1, AP1S2, AP1S3, AP2A1, AP3B1, AP3B2, AP3M1, AP4B1, AP5Z1, APAF1, APBA1, APBA3, APBB3, APEH, APEX1, APEX2, APH1B,
APIP, APLF, APLP2, APMAP, APOBEC3C, APOC1, APOL6, APOM, APOO, APOOL, APRT, APTX, AQP11, AQR, ARAF, ARAP1, ARB2A, ARC, AREL1, ARFGAP1, ARFGEF2, ARFGEF3, ARFIP2, ARFRP1, ARG2,
ARHGAP1, ARHGAP12, ARHGAP19, ARHGAP19-SLIT1, ARHGAP20, ARHGAP22, ARHGAP23, ARHGAP26, ARHGAP31, ARHGAP33, ARHGAP45, ARHGAP5-AS1, ARHGDIA, ARHGEF11, ARHGEF12, ARHGEF16, ARHGEF18, ARHGEF2, ARHGEF3, ARHGEF39, ARHGEF40, ARID3A, ARID4A, ARID4B, ARID5B,
ARIH2OS, ARL1, ARL11, ARL15, ARL16, ARL2, ARL2-SNX15, ARL2BP, ARL3, ARL4A, ARL4D, ARL6, ARMC10, ARMC2, ARMC3, ARMC6, ARMC7, ARMC9, ARMCX5-GPRASP2, ARPC4, ARPC4-TTLL3, ARRB1, ARRDC2, ARSA, ARSJ,
ARSK, ARV1, ARVCF, ASAH2B, ASAP1, ASAP3, ASB13, ASB16-AS1, ASB8, ASCC1, ASCC2, ASCC3, ASF1B, ASH2L, ASL, ASMTL, ASPHD2, ASPSCR1, ASRGL1, ATAD2B, ATAD3A, ATAD5, ATE1, ATF2, ATF5,
ATF6, ATF6B, ATG10, ATG101, ATG13, ATG14, ATG16L2, ATG2B, ATG3, ATG4A, ATG4B, ATG4C, ATG9A, ATIC, ATM, ATOX1, ATP10D, ATP1A1-AS1, ATP1B2, ATP2C1, ATP5F1D, ATP5MC1, ATP5MC2, ATP5MC3, ATP5ME,
ATP5MJ, ATP5PB, ATP5PF, ATP6AP1, ATP6AP2, ATP6V0D1, ATP6V0E1, ATP6V1C1, ATP6V1C2, ATP7B, ATP8A1, ATP8B2, ATP9B, ATR, ATRNL1, ATRX, ATXN1, ATXN7L1, ATXN7L2, ATXN7L3, AUNIP, AUP1, AURKAIP1, AURKB, AVEN,
AVPI1, AXDND1, AXIN1, AZIN1, B3GALNT2, B3GALT6, B3GAT1, B3GLCT, B3GNT3, B3GNT4, B4GALNT1, B4GALNT3, B4GALT7, B9D1, B9D2, BABAM1, BABAM2, BACE1, BAD, BAG1, BAG2, BAG5, BAIAP2, BANF1, BANK1,
BANP, BAX, BBIP1, BBLN, BBOF1, BBS1, BBS10, BBS12, BBS4, BBS5, BBS9, BCAS2, BCAS3, BCAS4, BCAT2, BCCIP, BCKDHA, BCKDHB, BCKDK, BCL3, BCL7C, BCS1L, BEAN1, BEND6, BET1,
BET1L, BICD1, BICDL1, BIK, BIN1, BIN2, BIN3, BIRC2, BIRC5, BLM, BLMH, BLOC1S2, BLOC1S3, BLOC1S4, BLOC1S5, BLOC1S5-TXNDC5, BLVRA, BLVRB, BMAL2, BMF, BMP8A, BMP8B, BMS1, BMS1P4, BNIP3,
BOD1L1, BOLA1, BOLA3, BOLA3-DT, BOLL, BORA, BORCS7, BORCS7-ASMT, BPGM, BPNT1, BRAF, BRAP, BRCA1, BRCA2, BRCC3, BRD7, BRD8, BRD9, BRF1, BRF2, BRI3, BRIX1, BRME1, BRMS1L, BROX,
BRPF1, BRPF3, BRWD1, BRWD1-AS1, BSDC1, BSN, BSN-DT, BST2, BTAF1, BTBD10, BTBD7, BTBD9, BTF3L4, BTN3A2, BTRC, BUD13, BUD31, BYSL, C11orf24, C11orf65, C11orf91, C12orf42, C12orf56, C12orf60, C12orf75,
C14orf119, C14orf132, C15orf40, C16orf46, C16orf95, C17orf75, C19orf25, C19orf44, C19orf47, C19orf48P, C19orf73, C1D, C1orf122, C1orf174, C1orf21, C1orf220, C1orf53, C1orf74, C1QBP, C1QL4, C1QTNF1, C1R, C20orf96, C21orf58, C21orf91,
C22orf23, C2CD3, C2orf15, C2orf42, C2orf69, C3AR1, C3orf52, C3orf62, C3orf70, C3orf80, C4orf36, C4orf46, C5orf15, C5orf34, C5orf52, C5orf63, C6orf120, C6orf52, C6orf62, C7orf57, C8orf33, C8orf58, C8orf82, C9orf163, C9orf43,
C9orf85, CA11, CA13, CA2, CABIN1, CABLES2, CABYR, CACFD1, CACNA1C, CACNA2D2, CACTIN, CAD, CADM1, CALCOCO1, CALHM6, CALR3, CALY, CAMK2G, CAMK2N1, CAMK2N2, CAMKK1, CAMKMT, CAMKV, CAMLG, CAMSAP1,
CAMSAP2, CAMTA2, CAND2, CANT1, CANX, CAPN1, CAPN10, CAPN15, CAPN5, CAPN7, CAPNS1, CAPRIN2, CAPS2, CARD10, CARD11, CARD8, CARS1, CASD1, CASK, CASP8AP2, CASP9, CAST, CAT, CAV2, CBFA2T2,
CBR1, CBX2, CBX6, CBX7, CBY1, CC2D1A, CCAR1, CCDC102A, CCDC102B, CCDC121, CCDC122, CCDC124, CCDC13, CCDC134, CCDC136, CCDC137, CCDC138, CCDC14, CCDC144BP, CCDC146, CCDC150, CCDC152, CCDC159, CCDC163, CCDC167,
CCDC169, CCDC169-SOHLH2, CCDC170, CCDC171, CCDC174, CCDC175, CCDC180, CCDC181, CCDC184, CCDC22, CCDC24, CCDC28B, CCDC34, CCDC38, CCDC39, CCDC43, CCDC47, CCDC57, CCDC59, CCDC6, CCDC62, CCDC74B, CCDC83, CCDC85C, CCDC88A,
CCDC88B, CCDC92, CCDC93, CCNA2, CCNB1, CCNB2, CCNE2, CCNF, CCNI2, CCNK, CCNL2, CCNQ, CCNT2, CCNYL1, CCPG1, CCR2, CCR9, CCRL2, CCSAP, CCT2, CCT6A, CCT6A2P, CCT6B, CCZ1, CD2BP2,
CD37, CD3G, CD40, CD63, CD72, CD79B, CD8A, CD99L2, CD99P1, CDC123, CDC14B, CDC20, CDC20B, CDC23, CDC25A, CDC26, CDC27, CDC37L1, CDC42BPA, CDC42EP2, CDC42EP4, CDC6, CDC7, CDC73, CDCA2,
CDCA5, CDCA7, CDH12, CDH24, CDHR1, CDHR2, CDIN1, CDIP1, CDK1, CDK10, CDK11A, CDK11B, CDK18, CDK19, CDK2, CDK20, CDK5RAP2, CDK7, CDK8, CDKL2, CDKL3, CDKL5, CDKN1C, CDKN2B, CDKN2B-AS1,
CDO1, CDPF1, CDS1, CEACAM1, CEBPA, CEBPG, CEBPZ, CELF6, CELSR2, CENPA, CENPF, CENPH, CENPL, CENPM, CENPO, CENPP, CENPS, CENPS-CORT, CENPU, CEP104, CEP112, CEP120, CEP131, CEP135, CEP15,
CEP152, CEP162, CEP170, CEP170B, CEP19, CEP192, CEP250, CEP290, CEP295, CEP350, CEP41, CEP43, CEP44, CEP55, CEP57, CEP63, CEP68, CEP70, CEP72, CEP76, CEP78, CEP83, CEP89, CERCAM, CERS2,
CERS4, CERS5, CERS6, CES2, CETN2, CETN3, CETN4P, CFAP206, CFAP20DC, CFAP263, CFAP276, CFAP298, CFAP299, CFAP36, CFAP410, CFAP418, CFAP61, CFAP69, CFAP70, CFAP90, CFAP97, CFL2, CGN, CGREF1, CH25H,
CHAC1, CHAC2, CHAF1B, CHAMP1, CHCHD1, CHCHD10, CHCHD2, CHCHD5, CHCHD6, CHD8, CHD9, CHDH, CHERP, CHFR, CHGB, CHIC1, CHKA, CHM, CHMP1A, CHMP2B, CHMP5, CHMP6, CHN1, CHPT1, CHRNA5,
CHRNE, CHST10, CHST14, CHST15, CHST2, CHSY3, CHTF8, CHUK, CIAO2B, CIAPIN1, CIB2, CIBAR1, CIDECP1, CILP2, CIMIP5, CIMIP6, CINP, CIPC, CISD2, CISD3, CIT, CITED1, CITED4, CKAP2L, CKAP4,
CKLF, CKLF-CMTM1, CKS1B, CLASP1, CLASP2, CLASRP, CLCC1, CLCN5, CLCN7, CLDN1, CLDN12, CLDN7, CLGN, CLIC4, CLIP2, CLIP4, CLMN, CLN6, CLN8, CLOCK, CLP1, CLPB, CLPTM1L, CLSTN3, CLTB,
CLTCL1, CLU, CLYBL, CMC4, CMPK1, CMPK2, CMSS1, CMTM4, CMTR1, CNEP1R1, CNIH3, CNKSR2, CNOT10, CNOT3, CNOT6, CNOT7, CNP, CNPPD1, CNPY4, CNRIP1, CNTD1, COA1, COA3, COA5, COA6,
COA8, COCH, COG1, COG3, COG6, COG8, COL19A1, COL4A3, COL4A4, COL6A1, COLGALT1, COMMD1, COMMD10, COMMD2, COMMD3, COMMD3-BMI1, COMMD4, COMMD6, COMMD9, COMT, COPB2, COPE, COPG1, COPG2, COPRS,
COPS5, COPS6, COPS7A, COPS7B, COPS8, COPZ1, COQ10A, COQ10B, COQ2, COQ3, COQ5, COQ7, COQ8A, COQ8B, COQ9, CORO1C, CORO2A, COX10, COX11, COX14, COX4I1, COX5A, COX5B, COX7A2, COXFA4L3,
CPAP, CPE, CPEB4, CPED1, CPLANE1, CPNE8, CPOX, CPPED1, CPSF1, CPSF4, CPSF6, CPSF7, CPT1C, CPXM1, CR1, CR1L, CRABP2, CRACR2A, CRACR2B, CRADD, CREBRF, CREG1, CREG2, CRELD1, CRIM1,
CRIP3, CRIPT, CRK, CRLS1, CRTAP, CRTC1, CRYL1, CRYZL1, CS, CSF1, CSGALNACT2, CSNK1G1, CSNK2A1, CSNK2A2, CSRP2, CSTB, CSTF1, CSTF2, CSTPP1, CTDP1, CTH, CTNNBIP1, CTNNBL1, CTNS, CTR9,
CTSF, CTSL, CTSO, CTTNBP2NL, CTU1, CUL4A, CUTC, CUX1, CWC22, CWC25, CWF19L1, CWF19L2, CXADR, CXCL16, CXCL3, CXorf58, CXXC5, CYB561, CYB561A3, CYB5A, CYB5B, CYB5D2, CYB5R5, CYCS, CYFIP1,
CYP1A1, CYP26B1, CYP2J2, CYP2R1, CYP2U1, CYP46A1, CYP4F22, CYP4V2, CYREN, CYRIB, CYS1, CYSTM1, CYTH2, CZIB, D2HGDH, DAB2, DACT1, DACT3, DAGLB, DAP, DARS2, DBF4B, DBI, DBT, DCAF10,
DCAF13, DCAF17, DCAF4, DCAF6, DCAF8, DCAKD, DCBLD1, DCBLD2, DCLK2, DCLRE1B, DCTN3, DCTN5, DCTN6, DCTPP1, DCUN1D1, DCUN1D2, DDB1, DDB2, DDIAS, DDIT4L, DDOST, DDX10, DDX11, DDX11L2, DDX12P,
DDX19A, DDX41, DDX49, DDX50, DDX54, DDX55, DDX59, DDX60, DEAF1, DECR2, DEDD, DEDD2, DEF8, DEGS1, DEMA1, DENND1B, DENND2C, DENND3, DENND5A, DENND5B, DENND6B, DEPDC1, DEPDC1B, DEPDC5, DEPTOR,
DERA, DERL2, DERL3, DESI1, DET1, DFFB, DGAT1, DGAT2, DGCR6, DGKA, DHDDS, DHDH, DHFR, DHFR2, DHODH, DHRS11, DHRS3, DHRS4, DHRS4L1, DHRS7, DHRS7B, DHTKD1, DHX30, DHX34, DHX35,
DHX38, DHX57, DHX58, DHX8, DIAPH3, DIS3, DISP2, DKC1, DKKL1, DLAT, DLG4, DLL1, DLL3, DLL4, DLX1, DLX2, DMAC2, DMAC2L, DMAP1, DMC1, DMWD, DMXL2, DNA2, DNAAF19, DNAAF3,
DNAAF4-CCPG1, DNAAF8, DNAAF9, DNAH10, DNAH3, DNAH6, DNAH7, DNAI2, DNAI7, DNAJA1, DNAJA3, DNAJB2, DNAJB4, DNAJB5, DNAJB9, DNAJC10, DNAJC13, DNAJC17, DNAJC18, DNAJC19, DNAJC21, DNAJC22, DNAJC25, DNAJC25-GNG10, DNAJC27,
DNAJC27-AS1, DNAJC28, DNAJC3, DNAJC30, DNAJC4, DNAJC5, DNAL1, DNAL4, DNASE1L1, DNLZ, DNM1, DNM2, DNM3, DNMBP, DNMT3A, DNMT3B, DNPEP, DOC2A, DOCK7, DOCK8, DOCK9, DOK1, DOK4, DOLK, DPCD,
DPEP2, DPF1, DPH2, DPH6, DPM1, DPM3, DPP3, DPP7, DPP9, DPY19L1, DPY19L2P2, DPY19L3, DPY30, DPYSL2, DPYSL5, DRAM2, DRAP1, DRC2, DRC4, DRG1, DRG2, DROSHA, DSCC1, DSCR4, DSCR8,
DSEL, DSN1, DSTYK, DTD2, DTL, DTNBP1, DTWD1, DTWD2, DTX1, DTX3, DTX4, DTYMK, DUS1L, DUS3L, DUSP11, DUSP12, DUSP14, DUSP18, DUSP19, DUSP2, DUSP23, DUSP3, DUSP6, DVL1, DXO,
DYM, DYNC2H1, DYNC2LI1, DYNLRB1, DYNLRB2, DYNLT3, DYSF, DZANK1, DZIP1L, DZIP3, E2F5, E2F6, E2F7, E2F8, EAF1, EARS2, EBF3, EBP, EBPL, ECE2, ECHDC1, ECHDC2, ECHS1, ECI2, ECSIT,
EDC3, EDEM2, EDF1, EDN1, EEF1B2, EEF1G, EEF2, EEF2KMT, EEFSEC, EEIG2, EFCAB12, EFCAB13, EFCAB6, EFCAB7, EFHC1, EFHC2, EFHD1, EFL1, EFNA1, EFNB1, EFR3B, EFTUD2, EGR1, EGR4, EHHADH,
EID1, EID2, EID2B, EIF1AD, EIF1AY, EIF2AK3, EIF2AK4, EIF2B1, EIF2B2, EIF2B4, EIF2S3, EIF3D, EIF3G, EIF3I, EIF3J, EIF4A3, EIF4E1B, EIF4E2, EIF4EBP1, EIF4EBP3, EIF5A2, EIF5B, EIF6, ELAC2, ELAVL1,
ELAVL2, ELL2, ELL3, ELMOD1, ELMOD3, ELOF1, ELOVL1, ELOVL3, ELOVL4, ELP1, ELP2, ELP4, EMB, EMBP1, EMC1, EMC2, EMC3, EMC4, EMC6, EMC7, EMD, EME1, EMG1, EML2, EML5,
EMP1, EMSY, EMX1, ENAH, ENDOG, ENDOV, ENGASE, ENHO, ENKD1, ENKUR, ENO4, ENOX2, ENPP1, ENTPD5, ENTPD7, ENTREP3, ENY2, EOGT, EPB41, EPB41L4A, EPC2, EPG5, EPHA7, EPHB1, EPHB6,
EPM2A, EPOP, EPS15L1, EPSTI1, ERAL1, ERBB2, ERBB3, ERBIN, ERCC1, ERCC2, ERCC3, ERCC4, ERCC6, ERCC6L, ERCC8, ERG28, ERGIC3, ERH, ERICH5, ERICH6, ERLIN1, ERMAP, ERMARD, ERO1B, ERP29,
ERP44, ERVK13-1, ERVMER34-1, ESAM, ESPL1, ESPN, ESR2, ESRP1, ESRRA, ESYT1, ESYT3, ETF1, ETFA, ETFDH, ETNK2, ETNPPL, ETV4, ETV5, ETV7, EVA1C, EVI5L, EXD2, EXD3, EXO1, EXOC1,
EXOC3, EXOC3-AS1, EXOC4, EXOG, EXOSC1, EXOSC2, EXOSC3, EXOSC4, EXOSC5, EXOSC7, EXOSC9, EXPH5, EXT2, EXTL3, EZH1, F2R, F2RL1, F3, FAAH2, FAAP100, FAAP24, FABP3, FADS2, FADS3, FAF2,
FAH, FAHD2A, FAM110C, FAM111B, FAM114A1, FAM114A2, FAM124A, FAM131A, FAM131C, FAM13B, FAM151B, FAM153CP, FAM156A, FAM161A, FAM161B, FAM167A, FAM168A, FAM168B, FAM171A2, FAM174A, FAM174C, FAM185A, FAM201A, FAM204A, FAM20B,
FAM216A, FAM217B, FAM218A, FAM219A, FAM219B, FAM220A, FAM221A, FAM222A, FAM222B, FAM227B, FAM229B, FAM241B, FAM24B, FAM24B-CUZD1, FAM32A, FAM3A, FAM47E, FAM47E-STBD1, FAM53A, FAM66C, FAM76A, FAM78B, FAM81A, FAM86C1P, FAM86C2P,
FAM86DP, FAM89A, FANCB, FANCE, FANCG, FANCI, FANCL, FANK1, FAR1, FARS2, FAS, FASN, FASTKD2, FAU, FBF1, FBH1, FBLN5, FBRSL1, FBXL13, FBXL18, FBXL19-AS1, FBXL20, FBXL6, FBXL8, FBXO10,
FBXO11, FBXO15, FBXO16, FBXO2, FBXO21, FBXO28, FBXO3, FBXO30, FBXO38, FBXO4, FBXO45, FBXO47, FBXO48, FBXO5, FBXW11, FBXW7, FBXW8, FBXW9, FCF1, FCHO2, FCHSD1, FCHSD2, FCSK, FDPS, FDXACB1,
FDXR, FECH, FEM1A, FEN1, FER, FERRY3, FGD6, FGF18, FGF22, FGFR4, FGGY, FH, FHIP1A, FHIP2B, FHIT, FHL1, FICD, FIG4, FIGNL1, FIRRM, FKBP15, FKBP3, FKBP8, FKBP9, FKRP,
FKTN, FLCN, FLII, FLJ30679, FLJ36000, FLNC, FLOT2, FLT3, FLT4, FLVCR2, FLYWCH2, FMC1, FMO4, FMO5, FN1, FN3K, FN3KRP, FNBP1L, FNDC1, FNDC3A, FNDC3B, FNDC4, FNIP2, FOS, FOXB1,
FOXC1, FOXD1, FOXI3, FOXJ1, FOXN2, FOXN3, FOXP2, FOXRED2, FRA10AC1, FREM3, FRG1, FRMD5, FRMD6-AS1, FRMPD1, FRRS1, FRS3, FRY, FSAF1, FSD1L, FSIP1, FST, FTCDNL1, FTSJ3, FUBP3, FUNDC1,
FUOM, FUS, FUT4, FXYD7, FZD1, FZD2, FZD4, FZD5, FZD7, G6PD, GAA, GAB1, GABPA, GABPB1-IT1, GADD45A, GADD45G, GADL1, GALC, GALE, GALNT10, GALNT11, GALNT2, GALNT3, GALNT4, GAN,
GANAB, GANC, GAPDH, GAREM1, GART, GAS1, GAS2L1, GAS2L3, GAS5, GAS6, GASK1A, GATAD1, GBGT1, GBP1P1, GBP2, GBP4, GCA, GCFC2, GCHFR, GCN1, GCOM1, GCSH, GDAP1, GDAP2, GDE1,
GDF10, GEM, GEMIN4, GEMIN6, GEN1, GFER, GFM2, GFOD2, GFPT1, GFPT2, GFRA2, GGA1, GGA2, GGACT, GGCX, GGH, GGN, GGPS1, GGT7, GHDC, GHITM, GIN1, GINM1, GINS2, GINS3,
GINS4, GIPC1, GIPR, GJA3, GJB2, GK, GK5, GKAP1, GLA, GLB1L2, GLCE, GLDC, GLE1, GLG1, GLI3, GLI4, GLMP, GLO1, GLOD4, GLRX5, GLS2, GLT8D1, GLUD1, GLYCTK, GMCL1,
GMDS, GMEB1, GMFB, GMPPA, GMPPB, GMPR, GNAI3, GNAQ, GNAZ, GNB1L, GNB4, GNG10, GNG7, GNL2, GNMT, GNPAT, GNPDA2, GNPNAT1, GNPTAB, GNPTG, GNRHR2, GNS, GOLGA1, GOLGA2, GOLGA3,
GOLGA5, GOLGA8B, GOLGB1, GOLIM4, GOLPH3L, GORAB, GORASP1, GOSR1, GPALPP1, GPAM, GPATCH3, GPATCH4, GPBP1L1, GPC2, GPC5, GPER1, GPKOW, GPN1, GPN3, GPR153, GPR161, GPR176, GPR18, GPR3, GPR37,
GPR63, GPRC5A, GPRC5C, GPS1, GPS2, GPT2, GPX3, GRAMD1A, GRB2, GREM2, GRHL1, GRHPR, GRID1, GRIPAP1, GRK3, GRK4, GRM8, GRN, GRPEL1, GRWD1, GSAP, GSK3A, GSN, GSPT1, GSS,
GSTA4, GSTCD, GSTM4, GSTP1, GSTT1, GTF2F1, GTF2F2, GTF2H2C, GTF2H2C_2, GTF2H3, GTF3C1, GTF3C3, GTF3C5, GTF3C6, GTPBP10, GTSE1, GTSE1-DT, GUF1, GUSB, GUSBP1, GUSBP11, GUSBP2, GUSBP5, GXYLT1, GYG1,
GZMM, H2AC13, H2AC14, H2BC14, H2BC18, H2BC21, H2BC5, H2BC9, H4C16, H4C3, H4C6, H4C9, H6PD, HAAO, HABP4, HACD1, HACD2, HACD3, HACL2, HADHA, HADHB, HAGHL, HAPLN3, HAR1B, HARBI1,
HARS1, HARS2, HAS3, HASPIN, HAT1, HAUS4, HAUS5, HAVCR2, HAX1, HBP1, HCCS, HCFC2, HCG25, HCN3, HDAC1, HDAC10, HDAC11, HDAC3, HDAC6, HDAC8, HDDC2, HDGFL2, HDHD5-AS1, HDLBP, HDX,
HEATR1, HEATR5A, HEATR6, HEBP2, HECTD1, HECTD2, HELLS, HELQ, HELZ, HELZ2, HENMT1, HERC2P2, HERC5, HERC6, HES1, HES6, HEXA, HEXA-AS1, HEXIM2, HEYL, HFE, HGS, HIBADH, HIBCH, HIC1,
HIF1AN, HIGD2B, HINT2, HINT3, HIP1, HIRIP3, HJURP, HLA-DRB5, HLA-H, HMBOX1, HMCES, HMG20B, HMGCL, HMGCR, HMGCS1, HMGN4, HMGXB4, HMMR, HMX2, HNRNPA1L2, HNRNPH2, HNRNPUL2, HNRNPUL2-BSCL2, HOMEZ, HOOK3,
HOPX, HOTAIRM1, HOXA11-AS, HOXB2, HOXB4, HOXD1, HPCAL4, HPD, HPDL, HPN, HPRT1, HPS1, HROB, HS3ST1, HSBP1, HSBP1L1, HSCB, HSD11B1, HSD11B2, HSD17B10, HSD17B14, HSD17B7, HSD52, HSDL1, HSF1,
HSP90B1, HSPA12A, HSPA13, HSPA2, HSPA4, HSPA6, HSPA9, HSPBAP1, HSPBP1, HSPD1, HTR2B, HTR6, HTR7, HTRA1, HTRA2, HTT, HTT-AS, HUNK, HYAL3, HYCC1, HYI, HYKK, HYPK, IARS1, IBA57,
IBTK, ICAM1, ICAM2, ICAM3, ICAM5, ICE1, ICMT, ID1, IDE, IDH3A, IDH3B, IDH3G, IDNK, IFI27L2, IFI6, IFIT1, IFITM2, IFNLR1, IFT140, IFT172, IFT20, IFT22, IFT25, IFT27, IFT52,
IFT57, IFT74, IFT81, IFT88, IFTAP, IGF1R, IGSF3, IGSF9, IGSF9B, IKBIP, IKBKB, IKZF3, IKZF4, IKZF5, IL12A, IL12RB1, IL15, IL17D, IL17RB, IL17RE, IL18BP, IL1RAP, IL2, ILDR2, ILF3,
IMMP1L, IMMP2L, IMP4, IMPA1, IMPA2, IMPACT, IMPDH1, INAFM1, INAVA, INKA1, INKA2, INTS15, JHY, JPT2, LINC01621, LINC02875, LINC02913, LTAP1, LY6S-AS1, MAIP1, MCRIP1, METTL26, MIDEAS, MIGA2, MIMS1,
MIMS2, MINDY3, MINDY4, MISO1, MRM2, MRNIP, NAXE, NCBP3, NDUFAF8, NICOL1, NIPSNAP2, NKAPD1, NOCT, NOPCHAP1, ODAD2, OTULINL, PAK6-AS1, PAXX, PEX39, PGCKA1, PHAF1, PHETA1, PIMREG, POLR1G, PRMT2IP,
PRXL2A, PRXL2C, PSMA3-AS1, PSME3IP1, PUDP, QNG1, QTGAL, RAMAC, RBIS, RETREG1, RIDA, RIMOC1, RMP64, RNF32-DT, RTL8A, RTL8C, RUSF1, SACK1H, SAMTOR, SHFL, SLC71A1, SLC71A2, SLF1, SMIM29, SPACA9,
SPEN-AS1, SPINDOC, SPMIP4, SPOUT1, SPRING1, STMP1, SVBP, TASL, TASOR2, TEDC2, TENT5A, TENT5B, TEPSIN, TIMCC, TIMM29, TLCD3A, TMEM250, TMEM266, TMEM267, TOP6BL, TSLIG2, TSLIG3A, TWNK, UQCC6, UTP4,
VCF2, VMA22, VPS26C, VPS35L, VPS50, WASHC2A, WDCP, YJU2, YJU2B, YWHAH-AS1, ZFTA, ZNF473CR, ZNG1B
